Transcription factor: ZBTB9 (zinc finger and BTB domain containing 9)
Species: Homo sapiens
Database: TransmiR v3, ChIP-seq

Level 1: binding at a predicted promoter (10):
- hsa-mir-10396a
- hsa-mir-12119
- hsa-mir-12136
- hsa-mir-3648-2
- hsa-mir-3978
- hsa-mir-4496
- hsa-mir-4773-2
- hsa-mir-5087
- hsa-mir-652
- hsa-mir-6753

Level 2: binding at a promoter supported by high-throughput data (8):
hsa-mir-1306 hsa-mir-3618 hsa-mir-612 hsa-mir-620 hsa-mir-635 hsa-mir-6816 hsa-mir-6846 hsa-mir-937
